GO term: histone chaperone activity
Species: Candida dubliniensis CD36
Database: Gene Ontology annotations
Description: Binding to and carrying a histone or a histone complex to unload or deposit it as a nucleosome. The histone can be newly synthesized or result from nucleosome disassembly (either spontaneously, or by a histone chaperone).
Identifier: GO:0140713
Synonyms: histone carrier activity
Parent terms: is a protein carrier activity
Child terms with annotated genes: H3-H4 histone complex chaperone activity (1); ATP-dependent histone chaperone activity (3)
Aspect: molecular function
Evidence codes: IEA electronic annotation

Genes annotated directly (2):
- CD36_31260 (uncharacterized protein): enables, IEA
- CDC68 (chromatin-remodeling protein): enables, IEA

Further genes annotated to more specific terms (3):
CD36_19340 CD36_54260 CD36_61980
